HNRNPUL1 (Homo sapiens): relations recorded in MSigDB transcription factor motif sets

HNRNPUL1 has its expression controlled by AR; E2F1; E2F4; FOXA1; FOXO4; HIF1A; HNF1A; MAZ; MYB; PBX1; RB1; RUNX2; SMAD1; SMAD4; SP1; SPI1; STAT6; TFDP1; TFDP2; VDR; ZBTB14; ZEB1.